Organism: Drosophila melanogaster
Source: Alliance of Genome Resources disease annotations
Evidence codes: IEA electronic annotation

Associated genes (11):
- awd (abnormal wing discs): marker via orthology, IEA based on NME2 (Hsa)
- bnl (branchless): marker via orthology, IEA based on FGF7 (Hsa)
- Cdk4 (Cyclin-dependent kinase 4): marker via orthology, IEA based on Cdk4 (Rno)
- Dif (Dorsal-related immunity factor): marker via orthology, IEA based on RELA (Hsa)
- dl (dorsal): marker via orthology, IEA based on RELA (Hsa)
- Fadd (Fas-associated death domain): implicated via orthology, IEA based on Fadd (Rno)
- InR (Insulin-like receptor): marker via orthology, IEA based on IGF1R (Hsa)
- Myc (Myc): implicated via orthology, IEA based on Myc (Rno)
- p53 (p53): marker via orthology, IEA based on TP73 (Hsa)
- Pvf1 (PDGF- and VEGF-related factor 1): implicated via orthology, IEA based on PDGFB (Hsa)
- Pvr (PDGF- and VEGF-receptor related): marker via orthology, IEA based on Kdr (Rno)

Disease: prostatic hypertrophy
Increase in constituent cells in the PROSTATE, leading to enlargement of the organ (hypertrophy) and adverse impact on the lower urinary tract function. This can be caused by increased rate of cell proliferation, reduced rate of cell death, or both.
Identifier: DOID:11132
Synonyms: benign prostatic hyperplasia; benign prostatic hypertrophy; prostatic hyperplasia
Parent terms: is a prostate disease
